# Abnormal tendon morphology

Organism: Homo sapiens
Source: Human Phenotype Ontology gene annotations
Further genes annotated only to more specific terms: 929

An abnormality of the structure or form of the tendons, also often called sinews.

Genes with this phenotype in their diseases (7):
- PCSK9 (proprotein convertase subtilisin/kexin type 9): Homozygous familial hypercholesterolemia (ORPHA:391665, frequent)
- APOB (apolipoprotein B): Homozygous familial hypercholesterolemia (ORPHA:391665, frequent)
- GBA2 (glucosylceramidase beta 2): Autosomal recessive spastic paraplegia type 46 (ORPHA:320391, occasional)
- LDLR (low density lipoprotein receptor): Homozygous familial hypercholesterolemia (ORPHA:391665, frequent)
- ABCG5 (ATP binding cassette subfamily G member 5): Homozygous familial hypercholesterolemia (ORPHA:391665, frequent)
- LDLRAP1 (low density lipoprotein receptor adaptor protein 1): Homozygous familial hypercholesterolemia (ORPHA:391665, frequent)
- ABCG8 (ATP binding cassette subfamily G member 8): Homozygous familial hypercholesterolemia (ORPHA:391665, frequent)

Identifier: HP:0100261
Synonyms: Abnormal shape of tendon; Abnormality of the sinew
Parent terms: is a Abnormal skeletal morphology
Child terms with annotated genes: Abnormal Achilles tendon morphology (66); Tendon xanthomatosis (14); Tendonitis (1); Tendon thickening (4); Joint contracture (904); Tendon rupture (7); Tenosynovitis (6)
